Organism: Homo sapiens
Source: Human Reference Atlas ASCT+B tables
Organ: allen brain
References: Bakken, Trygve E et al. 2021. “Comparative Cellular Analysis of Motor Cortex in Human, Marmoset and Mouse.” Nature 598 (7879): 111–19. https://doi.org/10.1038/s41586-021-03465-8.; https://doi.org/10.1038/s41586-021-03465-8

Gene markers (3):
- FOXP2 (forkhead box P2)
- EGFEM1P (EGF like and EMI domain containing 1, pseudogene)
- SEMA5A (semaphorin 5A)

Cell type: Exc L5-6 FEZF2 C9orf135-AS1, allen brain
Located in: Primary motor cortex
